Disease: Recurrent candida infections
Species: Homo sapiens
Database: DisGeNET, all sources
UMLS: C1860128
Class: Finding

Score 0.1 to 0.3 (12):
- CD3D (CD3 delta subunit of T-cell receptor complex)
- CD3E (CD3 epsilon subunit of T-cell receptor complex)
- CD247 (CD247 molecule)
- IL7R (interleukin 7 receptor)
- CIITA (class II major histocompatibility complex transactivator)
- RFX5 (regulatory factor X5)
- RFXAP (regulatory factor X associated protein)
- STAT1 (signal transducer and activator of transcription 1)
- ZAP70 (zeta chain of T cell receptor associated protein kinase 70)
- RFXANK (regulatory factor X associated ankyrin containing protein)
- SLC39A4 (solute carrier family 39 member 4)
- DOCK8 (dedicator of cytokinesis 8)
